Organism: Candida albicans SC5314
Source: Gene Ontology annotations
Aspect: molecular function
Evidence codes: IBA biological aspect of ancestor; IDA direct assay; IEA electronic annotation

Genes annotated directly (6):
- ARC15 (Arc15p): enables, IEA
- ARC18 (Arc18p): enables, IEA | contributes to, IBA
- ARP2 (actin-related protein 2): enables, IEA | contributes to, IBA
- ARP3 (actin-related protein 3): enables, IEA | contributes to, IBA
- MYO5 (myosin 5): enables, IDA PMID:40120879; IEA; IBA
- SAC6 (fimbrin): enables, IDA PMID:27275845; IBA

Genes annotated directly: enables, IEA; IBA (6):
- ABP2 (Abp2p)
- ARC19 (Arc19p)
- ARC35 (Arc35p)
- ARC40 (Arc40p)
- BNI1 (formin)
- TPM2 (tropomyosin)

Genes annotated directly: enables, IBA (17):
- CAALFM_C109300CA (uncharacterized protein)
- CAALFM_C503670CA (uncharacterized protein)
- CAALFM_C204850CA (uncharacterized protein)
- CAALFM_CR01180WA (uncharacterized protein)
- SSU81 (osmosensor)
- SLA2 (Sla2p)
- IQG1 (Iqg1p)
- CAALFM_C206770WA (uncharacterized protein)
- CAALFM_CR03520CA (uncharacterized protein)
- MYO2 (myosin 2)
- CRN1 (Crn1p)
- CAALFM_C401950WA (F-actin-capping protein subunit beta)
- MYO1 (myosin 1)
- ABP1 (Abp1p)
- CAALFM_C700830CA (uncharacterized protein)
- COF1 (cofilin)
- BNR1 (Bnr1p)

GO term: actin filament binding
Binding to an actin filament, also known as F-actin, a helical filamentous polymer of globular G-actin subunits.
Identifier: GO:0051015
Synonyms: F-actin binding
Parent terms: is a actin binding; is a protein-containing complex binding
Child terms with annotated genes: actin lateral binding (1)
